Organism: Danio rerio
Source: FishEnrichr library Phenotype GeneRIF Predicted zscore
Set type: genes predicted for the term from their co-expression with genes already linked to it

Genes (118):
ajuba, akap12b, alcamb, amotl2a, apela, aplnrb, arf1, arf5, asb11, aurka, bmp2b, bms1, ccnd1, cdc25b, cdc6, cdh1, cdk2, cdt1, chd7, cnot8, ctcf, ctnna1, ctnnb2, cyp26a1, ddx27,
ddx39ab, dhx16, dkc1, dtl, dvl2, efnb2b, elavl1a, epb41l5, esco2, etv4, ezh2, fbl, fgf3, fgf8a, fgfr1a, foxa3, ftr82, fzd7b, gar1, gdf3, gpc4, grhl3, gsc, gspt1l, has2,
hcfc1a, hdac1, her1, her11, her5, her7, hes3, id1, irx7, ism1, klf17, lft1, metap2b, mych, ncapd2, ncaph, nog1, noto, nucleolin, pak4, pard6gb, pnn, pou5f3, prmt6, pwp2h,
rac1a, racgap1, rad21a, rarab, rbmx, rbpja, ror2, rrm2, ruvbl2, ryk, sae1, sall4, sfrp1a, slc43a1a, smad5, smarca4a, smarcc1a, smo, snai1a, snu13b, snw1, sox11b, sox3, sox32, sp1,
ssrp1a, stm, tbp, tbx16, tbxta, tdgf1, tjp3, tnpo2a, tp53, ttk, uhrf1, vangl2, vgll4l, vox, vrtn, wnt11, wnt8a, yap1

Set: endoderm formation
